juxtacommissural pretectal domain
Mus musculus, Enrichr library Allen Brain Atlas

Set type: genes expressed above or below the brain average in a brain structure
Resource: http://www.brain-map.org/

Up-regulated or higher (301):
Abcc4, Adgrf5, Adra2b, Agxt2, Amtn, Ang, Ankrd44, Anxa2, Armc3, Arsj, Axin2, B3gat3, Bcl10, Bcl7a, Bend6, Btbd16, Btn2a2, Bzw1, C11ORF88, C12ORF65, C19ORF18, C1ORF106, C1ORF189, C1ORF50, C1ql2,
C20ORF96, C22ORF23, C2ORF81, C9ORF117, C9ORF9, Cachd1, Carmil1, Ca3, Cavin4, Ccbe1, Ccdc180, Ccdc85a, Cd83, Cdc23, Cdc40, Cdc7, Cdh19, Cdh24, Cdhr4, Cfap100, Cfap52, Cfh, Chordc1, Chrna3, Ciita,
Clp1, Clvs2, Cnmd, Col15a1, Col16a1, Colec10, Cp, Crebzf, Crlf1, Csrp1, Cuedc1, Cxcl5, Cygb, Cyp7b1, Dcakd, Ddx31, Ddx4, Ddx41, Dgka, Dnaaf19, Dnai3, Dpf3, Dpy19l2, Dsg4, Dsp,
Dydc1, Eef2kmt, Ehd1, Emg1, Enkur, Epha1, Epha7, Epha8, Esrrb, Ezh1, F2rl2, Fbxo24, Fcer1a, Fcrl1, Ffar3, Frmpd2, Fxyd3, Fyco1, Fzd1, Gbp6, Rgs16, Gdpd4, Glis3, Gnrhr, Gon4l,
Gpat3, Gpbp1, Gpc4, Gpr151, Grid2ip, Grin2d, Grin3a, Gstcd, Gtsf1, Gys2, Heatr5a, Hes3, Hsd17b6, Htatsf1, Htr4, Igbp1, Ikzf4, Il10, Insl6, Invs, Ippk, Iqcg, Iqgap2, Irf6, Irx2,
Itpka, Kif26b, Kif27, Kif6, Kntc1, Krtdap, Laptm5, Lct, Lefty2, Lhfpl2, Lratd2, Lrfn5, Lrrc3b, Lrrtm4, Ly6d, Lyg2, Lztr1, Map3k14, Map7d3, Marchf11, Mcm6, Med17, Mettl15, Mgat4c, Mos,
Mpi, Ms4a3, Msx1, Mtmr12, Myl9, Myo1h, Myom1, Ndufs3, Nell1, Nfkb2, Ngrn, Nlrc5, Nova1, Npas1, Npr1, Npr2, Nprl3, Nsun7, Ntng1, Nudt13, Odad2, Or10a2, Or2ag1, Or2b11, Or4q3,
Or52b4, Or5ar1, Or6n1, Otop3, Pabir2, Pabpc5, Pax3, Pax6, Pcgf5, Pde6c, Pds5a, Phip, Pias2, Pikfyve, Pitx2, Pkd2l2, Pkia, Pkib, Plekhg1, Popdc2, Pou4f3, Ppie, Ppil6, Ppp1r11, Prc1,
Prdm5, Prdx6, Pros1, Prox1, Psd4, Ptpn11, Pygb, Ranbp6, Rasl10a, Rassf1, Rbl2, Rbpms, Rbpms2, Rcc2, Reep2, Retsat, Rfx3, Rfx6, Rfx7, Riiad1, Rln1, Rnase9, Rpl27a, Rras2, Rwdd3,
Rxrg, Sars2, Sec24d, Sema3f, Senp2, Serpini2, Sf3a3, Sipa1l3, Slc24a1, Slc25a18, Slc25a34, Slc26a1, Slc29a1, Slc39a6, Slc4a7, Slc66a2, Slc7a11, Slco4c1, Slitrk6, Smarcd2, Snapc2, Sntb1, Sp1, Spag8, Spdef,
Spink1, Spo11, Spock3, Spp2, Srek1, St18, Stxbp6, Sycp3, Tab2, Taf4b, Tanc1, Tbc1d22a, Tbkbp1, Tcf7l2, Tdo2, Tdp1, Tdrd1, Tekt4, Tex13b, Tm4sf1, Tmem239, Tmprss3, Tnc, Tnf, Tnfrsf18,
Tnfrsf25, Trim11, Trim55, Trpc6, Trpm1, Ttc27, Ttll6, Ttn, Ttpa, Unc45b, Ush2a, Vav3, Vps13c, Vps45, Vtn, Vwa3a, Vwa3b, Wipi1, Ybey, Zbbx, Zbtb6, Zfp467, Zfpm2, ZNF384, ZNF606,
ZNF726

Down-regulated or lower (300):
Abhd2, Acads, Actn4, Adam19, Adamtsl5, ADH1C, Adh7, Adm, Prg3, AKR1C3, Alpk2, Anapc13, Ankib1, Ankrd35, Anxa7, Apoc2, Arhgap26, Armc8, Art3, Aspdh, Atg12, Atg2a, Rad54l, B3gnt7, B3gnt8,
Bcat2, Bche, Bcorl1, Bid, Birc5, Boc, Btk, Btla, Btn1a1, C10ORF10, C15ORF57, C1ORF35, C1ORF68, C1ORF74, C1ORF85, C21ORF59, C9ORF131, Capza3, Cask, Ccdc54, Ccdc83, Ccl19, Ccl2, Ccn4, Ccrl2,
Cd72, Cdc34, Cdrt4, Cenph, Cetn2, Cfap68, Chmp1a, Chrm4, Clcc1, Cln3, Cntd1, Col18a1, Cox4i2, Cpap, Creb1, Creb3l3, Crh, Crhr2, Cth, Ctnnd2, Cxcl16, Cyb5r1, Dcaf10, Ddit4l, Det1,
Dhh, Dhrs11, Dlx1, Crp, Dmp1, Dnajb4, Dnase2a, Gpt, Dpp3, Duoxa1, Eef1akmt1, Eloc, Emcn, Eps8l3, Epx, Etnk2, Exosc6, Fam124a, Fam149b, Fam76b, Fbxo8, Fdft1, Fetub, Fgd2, Fgf6,
Fhl2, Fosl1, Fosl2, Foxd3, Frg1, Furin, Gadd45b, Gask1a, Gcnt1, Gfi1b, Gls, Gmds, Gpr176, Gpr45, Gstm3, Gtf2h2, Hacd1, HIST1H2BI, Hivep3, Hmgxb3, Homer2, Hpcal1, Hpgds, Hs3st1, Hsd17b14,
Hsd17b2, Hsf2, Hspb2, Htr3a, Htr3b, Igf1, Il1rl2, Il2rb, Ints7, Ipo13, Itpripl1, Jaml, Kcna10, Kcne4, Kif12, Kit, Krt23, Krtcap2, Lama3, Larp1, Lars2, Lhfpl1, Lins1, Lmx1b, Lrrc8a,
Mapkap1, Mapre1, Marco, Mcm9, Mcrs1, Med23, Mep1a, Mmp11, Mmp9, Mgat2, Mrpl32, Mrps12, Mrps23, MS4A6A, Msln, Mthfd1l, Muc13, Mucl3, Myo1c, Mypn, Nab2, Negr1, Nfil3, Niban1, Nipsnap3a,
Nmb, Nme3, Nphp4, Nphs2, Tec, Nras, Nsmce1, Nsun5, Nuak1, Nudt16, Nuf2, Oas1b, Odf2l, Otol1, P2rx3, P4ha2, Paics, Panx1, Pag1, Parp14, Pcmtd1, Pcsk9, Pctp, Pdcl, Pde11a,
Pex5, Pfdn1, Pgd, Pigk, Pik3r4, Pkp3, Pla2g2c, Plbd1, Plcb3, Plscr4, Pold2, Rbp7, Ppm1d, Ppp1r3g, Prkci, Proc, Rab22a, Rab3b, Rassf7, Rcc1l, Retreg1, Rfc3, Rhebl1, Riox2, Rlim,
Rnf222, Rnf40, Rpp21, S100a10, S100a9, S1pr4, Sbsn, Scamp4, Sdf2l1, Sema3a, Senp1, Slamf7, Slc26a8, Slc28a2, Slc33a1, Slc38a7, Slc41a3, Slc45a2, Snrnp25, Snrnp27, Spn, Spryd4, Srbd1, Stat5b, Stx19,
Stxbp2, SULT1C3, Sytl5, Tada2a, Tap2, Tbl1x, Tbpl1, Tcta, Tead4, Terf1, Tex22, Tex261, Thap2, Timd4, Tipin, Tlr8, Tm6sf1, Tmem117, Tmem97, Trappc2l, Trarg1, Trmt6, Tsen34, Ttc12, Ttl,
Tusc2, Tut1, Txn1, Uba7, Ube2a, Ube2f, Ubl5, Ugt2b5, Unc119b, Uso1, Vangl2, Vpreb3, Vps72, Wdr46, Yap1, Zbp1, Zbtb24, Zcchc4, Zdhhc13, Zdhhc2, Zfc3h1, Zfp346, Zfp42, ZNF208, Zswim3
